# macromolecule depalmitoylation

Organism: Sus scrofa
Source: Gene Ontology annotations
Aspect: biological process
Evidence codes: IEA electronic annotation

The removal of palymitoyl groups from a macromolecule.

Genes annotated directly: involved in, IEA (15):
- ABHD10 (abhydrolase domain containing 10, depalmitoylase)
- ABHD12 (abhydrolase domain containing 12, lysophospholipase)
- ABHD13 (abhydrolase domain containing 13)
- ABHD17A (abhydrolase domain containing 17A, depalmitoylase)
- ABHD17B (abhydrolase domain containing 17B, depalmitoylase)
- ABHD17C (abhydrolase domain containing 17C, depalmitoylase)
- CLN5 (CLN5 intracellular trafficking protein)
- CPT1C (carnitine palmitoyltransferase 1C)
- DESI1 (desumoylating isopeptidase 1)
- DESI2 (desumoylating isopeptidase 2)
- LYPLA1 (lysophospholipase 1)
- LYPLA2 (lysophospholipase 2)
- LYPLAL1 (lysophospholipase like 1)
- PPT1 (palmitoyl-protein thioesterase 1)
- PPT2 (palmitoyl-protein thioesterase 2)

Identifier: GO:0098734
Parent terms: is a macromolecule deacylation
